bclx
Homo sapiens, Harmonizome dataset GeneRIF Biological Term Annotations

Set type: biological term
Association: gene-biological term associations from literature-supported statements describing functions of genes
Measurement: association by literature curation

Genes (30):
ABALON, BAD, BAX, BCL2, BCL2L1, BIRC2, BIRC5, CD28, CDKN1B, CTNNB1, DFFA, ERBB2, ERBB4, GATA1, GFI1B, HNRNPF, HNRNPK, IFNG, KHDRBS1, KITLG, MS4A1, MTAP, PIK3CA, PRKCA, PRKCI,
PTEN, PTGS2, RBM10, SET, SF3B1
